Organism: Homo sapiens
Source: Harmonizome dataset DisGeNET Gene-Disease Associations
Set type: disease
Association: gene-disease associations curated from genetic association studies
Measurement: genetic association by data aggregation from genome-wide association and other genetic association studies

Genes (94):
ABCG2, ACR, ACTB, ACYP2, ADAM9, ADORA2A, AKT1, ALB, AMOT, AR, ASPSCR1, AXL, BAP1, CASP1, CCND1, CCND2, CD274, CD40LG, CD44, CDC42, CDKN2A, CLU, COMT, CORO1C, CTLA4,
CTNNB1, CXCL16, CYP1A1, CYP1B1, E2F1, FBXW7, FH, FHIT, FLT1, FN1, FNDC5, FSD1, FSD1L, GABPA, GATA5, GSTM1, GSTT1, IGFBP3, IL13, IL15, IL16, IL2, IL4, IL6, IL7,
JUN, KRAS, LGALS3, MDM2, MMP2, MMP9, MTOR, NFE2L2, NLRP3, NT5E, PDCD1, PDCD1LG2, PDCD4, PDGFRB, PLIN2, PON1, PTEN, RASSF1, RBX1, REN, RETN, SARDH, SCAMP1, SCUBE1, SDHB,
SDS, SEA, SFRP1, SLC3A2, SMUG1, SORD, TFE3, TGFB1, TIMP2, TNF, TNFRSF6B, TP53, TSC1, TSC2, VCAN, VDR, VEGFA, VHL, ZEB1

Gene list: Childhood Renal Cell Carcinoma
Link: https://www.disgenet.org/browser/0/1/0/C1333001
